# TBX3 (T-box transcription factor 3)

Organism: Homo sapiens
Source: ChEA3, Enrichr query co-occurrence library
Content: the 300 genes that most often appear with the factor in gene lists submitted for enrichment analysis

Co-occurring genes (299):
PXDN, KLF4, DLEC1, EGR1, CCND1, FN1, BHLHE40, NCOA3, SGK1, TINAGL1, ID3, NRP1, EPAS1, CCN1, NR2F2, THBS1, SOX9, CCN2, GATA3, JUN, COL1A1, GATD3, ID1, IGFBP3, CDKN1A,
GATA2, AURKB, PLPP3, DUSP6, LRIG1, RUNX1, ID2, DDR2, PTP4A3, PDGFRA, PRDM1, HOOK2, WNT5A, AHNAK, DUSP12, ETS1, PHLDA1, COL4A1, TIMP3, TGFBI, MYC, GDF15, ZFP36L1, FOS, VEGFA,
CXCL12, EFNB2, IGFBP5, MAFB, GADD45B, COL5A1, TGM2, SERPINE1, KLF5, SOCS3, FST, SMAD7, TBX2, KLF6, MME, CXCL10, ATF3, CAV1, FGFR2, EGFR, NDRG1, ADAMTS1, ENC1, NID1, SMAD6,
TNS1, COL4A2, AKAP12, KLF2, NELL2, TNC, CD44, NR4A2, NFIB, TNS3, BMP4, CYP1B1, SOX4, DDIT4, HHAT, VIM, GATA6, FOXA1, SFRP1, ARID5B, JAG1, FOXC1, SPARC, DUSP4, LIFR,
LOXL2, CNTN1, TGFBR3, HSPB1, ID4, PMEPA1, GPRC5A, KLF9, OSER1, VCAN, FGFR1, SULF2, PIK3R1, COL3A1, SERPINB8, VSIG2, MEIS1, RHOB, PXMP2, MEIS2, MMP2, SLIT2, FOSL2, LPAR1, EMP1,
ZFHX3, PRRX1, CXXC1, PTGS2, CADM1, SEMA3C, ST3GAL1, SPRY4, IER3, BMP2, TM4SF1, EDN1, PLK2, MECOM, PPARG, CDH11, DCN, ERRFI1, CCND2, LEF1, COL1A2, EBF1, PRSS23, PDGFA, SMIM29,
CELSR1, SNAI2, KITLG, DAB2, TGFB2, NAV2, MLF2, ABCA1, DKK1, MGLL, KIT, ANXA1, BTG2, TGFBR2, COL18A1, ETS2, IGFBP4, FLT1, IGFBP7, MYOF, CHEK2, TXNIP, FLNB, SEMA6A, IRS1,
ACTA2, HOOK1, MSX1, TPM1, CEBPB, HMOX1, EPHA4, GJA1, MYLK, RGS2, RND3, ADAM12, CITED2, KDR, ADM, HTRA1, DUSP5, SERPINE2, JUNB, SDC4, TFAP2A, SLC2A1, BAMBI, MITF, MSX2,
SMAD3, NEDD4L, TRIB1, PLAT, GSN, FZR1, MAF, EGR2, NEDD9, NUPR1, IGFBP2, PRNP, MGP, ACKR3, FBN1, DSP, TAGLN, TFPI, DPYSL2, NFIA, HSPB8, PDK4, CCL2, NT5E, KCNMA1,
SNAI1, EPHA2, DHRS3, SOCS2, LGALS3, ANXA2, NPRL3, PLXNA2, STARD13, IGF2, TCF7L2, IRX3, TSC22D1, HBEGF, TNFAIP3, MYO10, STC2, CD9, COL12A1, CALD1, MT2A, KRT18, PCDHB16, HMGA2, GAS1,
TRPS1, THBD, PLAUR, INHBA, EFNA1, ARHGAP29, CAMK2N1, KRT8, FLRT2, LOX, LIMCH1, CEBPD, ZEB2, PODXL, LTBP1, ANGPTL4, CXCR4, FSCN1, ANPEP, MAP1B, FZD7, ITGA6, HEY1, IRS2, NUAK1,
BCL3, MRTFA, TFAP2C, IL1R1, SOX2, EDNRB, TWIST1, PDGFRB, BCL6, FOXF1, INHBB, PDGFC, DDAH1, CDH2, EFEMP1, ZFP36, PCDH1, LAMC1, SPRY2, DNPEP, GLI2, FLRT3, GADD45A, NID2
